Relations of Homo sapiens RAD54B in curated interaction databases, through Pathway Commons

RAD54B interacts with A2M (BioGRID) [PMID 35831314]; ANKRD36BP1 (BioGRID) [PMID 25416956]; ATF1 (BioGRID) [PMID 25192599]; ATPAF2 (BioGRID) [PMID 25416956, 25910212]; ATXN1 (IntAct) [PMID 32814053]; BAAT (IntAct/BioGRID) [PMID 24412244]; CCDC33 (IntAct/BioGRID/HPRD) [PMID 16189514]; CD2BP2 (BioGRID) [PMID 17353931]; CDC23 (IntAct/BioGRID/HPRD) [PMID 16189514, 25416956]; COPS6 (BioGRID) [PMID 21145461]; CPNE5 (IntAct/BioGRID) [PMID 28514442, 33961781]; CSNK1E (IntAct/BioGRID/HPRD) [PMID 16189514]; CUL3 (BioGRID) [PMID 35563538]; DMC1 (BIND/BioGRID/HPRD) [PMID 15164066, 18718930]; DYRK2 (IntAct/BioGRID/HPRD) [PMID 16189514]; EGLN3 (BioGRID) [PMID 26972000]; ELOA (BioGRID) [PMID 19060904]; ENKD1 (BioGRID) [PMID 25416956]; FKBP5 (BioGRID) [PMID 35271311]; FUS (BioGRID) [PMID 25192599]; GMCL1 (BioGRID) [PMID 25416956]; GORASP2 (IntAct/BioGRID/HPRD) [PMID 16189514]; H3C1 (BioGRID) [PMID 36089195]; H3C10 (BioGRID) [PMID 36089195]; H3C11 (BioGRID) [PMID 36089195].
RAD54B interacts with H3C12 (BioGRID) [PMID 36089195]; H3C2 (BioGRID) [PMID 36089195]; H3C3 (BioGRID) [PMID 36089195]; H3C4 (BioGRID) [PMID 36089195]; H3C6 (BioGRID) [PMID 36089195]; H3C7 (BioGRID) [PMID 36089195]; H3C8 (BioGRID) [PMID 36089195]; HECW2 (BioGRID) [PMID 24163370]; IGFBP3 (IntAct/BioGRID) [PMID 24412244]; LNX1 (IntAct/BioGRID/HPRD) [PMID 16189514, 32296183]; MAF1 (IntAct/BioGRID) [PMID 28514442]; MDM2 (BioGRID) [PMID 25384516]; MDM4 (BioGRID) [PMID 25384516]; MYO15B (BioGRID) [PMID 16189514, 25416956]; NIF3L1 (BioGRID) [PMID 19060904]; NUDT18 (BioGRID) [PMID 19060904]; PLCG2 (BioGRID) [PMID 25814554]; PRKAA1 (BioGRID) [PMID 25416956]; PSMA1 (IntAct/BioGRID/HPRD) [PMID 16189514, 19060904]; RAD51 (BioGRID/HPRD) [PMID 10851248, 16428451, 18718930]; RIBC2 (IntAct/BioGRID/HPRD) [PMID 16189514, 31515488]; SFRP2 (IntAct/BioGRID) [PMID 24412244]; SH2D2A (BioGRID) [PMID 25814554]; SUMO1 (IntAct/BioGRID) [PMID 21516116, 25416956]; TCEANC (BioGRID) [PMID 16189514, 25416956].
RAD54B interacts with TIPARP (BioGRID) [PMID 35439318]; TRAPPC6A (IntAct/BioGRID/HPRD) [PMID 16189514]; TRMO (IntAct/BioGRID) [PMID 24412244]; UBE2I (IntAct/BioGRID/HPRD) [PMID 16189514]; WRN (BioGRID) [PMID 17118963]; ZNF580 (IntAct/BioGRID/HPRD) [PMID 16189514].